# Macrophage, Stomach

Organism: Homo sapiens
Source: CellMarker 2.0
Tissue: Stomach
Condition: normal

Marker genes (2):
- ITGAM (integrin subunit alpha M): experiment (PMID 32291396)
- CD68 (CD68 molecule): experiment (PMID 31615816)

Cell Ontology: CL:0000235
Papers: Tumor Immune Microenvironment and Chemosensitivity Signature for Predicting Response to Chemotherapy in Gastric Cancer. Cancer immunology research 2019 (PMID 31615816) | Prognostic value of macrophage polarization markers in epithelial neoplasms and melanoma. A systematic review and meta-analysis. Modern pathology : an official journal of the United States and Canadian Academy 2020 (PMID 32291396)
